Transcription factor: Isx (intestine specific homeobox) (part 5 of 5)
Species: Mus musculus
Database: UniBind robust binding sites
Method: ChIP-seq peaks with a well-placed motif match, within 1000 bases of a transcription start site; from most of the collection's experiments

Genes with a site, most supported first, continued:
Larp1b, Pgrmc2, ENSMUSG00000103843, Rpl23a-ps5, Gm5103, ENSMUSG00000104241, ENSMUSG00000104075, ENSMUSG00000104166, ENSMUSG00000104161, Maml3, ENSMUSG00000102510, Gm20402, Gm38034, Gm43805, ENSMUSG00000105444, Trpc4, ENSMUSG00000069011, Sertm1, Gm42608, Nbea, Wwtr1, Mir6377, Gm26671, ENSMUSG00000105389, Pfn2,
Tsc22d2, ENSMUSG00000103502, ENSMUSG00000103620, Shox2, Rsrc1, Lxn, Mfsd1, Gm22073, 1110032F04Rik, Gm17641, Trim59, Kpna4, Ppm1l, Sptssb, Gm23484, Gm37784, 4930589L23Rik, Pdgfc, Gm16000, Gm22531, Asic5, ENSMUSG00000087902, ENSMUSG00000088597, Tmem131l, Trim2,
Glt28d2, Gm37240, ENSMUSG00000106508, Gm23850, Kirrel1, Lrrc71, Ntrk1, Sh2d2a, Hdgf, Nes, Hapln2, Ttc24, Iqgap3, Glmp, Tmem79, Smg5, Gm42814, Mir7011, Rit1, ENSMUSG00000104333, 1500004A13Rik, ENSMUSG00000095712, Fdps, ENSMUSG00000105204, ENSMUSG00000105654,
Mtx1, Slc50a1, ENSMUSG00000086389, Cks1b, Shc1, Pygo2, Ltap1, Ubap2l, Gm53012, Mir190b, Tpm3, Jtb, Gatad2b, ENSMUSG00000105350, Gm45477, Snapin, Chtop, S100a13, S100a1, S100a3, S100a11, S100a10, ENSMUSG00000097515, BC021767, ENSMUSG00000084058,
Selenbp1, Rfx5, Pip5k1a, Tmod4, Sema6c, Prune1, Mindy1, Gm42672, Hmgb1-ps5, Golph3l, Gm42671, ENSMUSG00000106383, Adamtsl4, Gm26361, Ciart, BC028528, Aph1a, H3c15, ENSMUSG00000097041, ENSMUSG00000094812, Rpl21-ps11, Pias3, Rnf115, Polr3c, Gphr,
Gm42508, Prkab2, Pde4dip, Notch2, Gm42820, Tbx15, Man1a2, ENSMUSG00000106227, Trim45, Gm12488, Atp1a1, Gm43244, Gm43241, Gm27024, Syt6, ENSMUSG00000106371, Gm23077, ENSMUSG00000104973, Slc16a1, Gm29560, Gm24223, ENSMUSG00000089999, St7l, Capza1, Gm43329,
Rap1a, ENSMUSG00000074344, Kcna3, ENSMUSG00000098108, Kcna2, Rbm15, Ahcyl1, Csf1, Gstm5, 4933431E20Rik, Gstm7, ENSMUSG00000089664, Gstm2, Gm12502, Gstm4, Amigo1, Psrc1, Gm12522, Celsr2, Gm37859, Cfap276, Elapor1, Wdr47, ENSMUSG00000081499, Stxbp3,
Slc25a24, Gm19391, ENSMUSG00000105509, Gm43749, Gm42457, Gm42893, Gm29736, Gm23432, Alg14, Cnn3, Fnbp1l, Pde5a, Arln, 4933405D12Rik, Usp53, Synpo2, Camk2d, Alpk1, Tifa, ENSMUSG00000106437, Gm42697, Pla2g12a, Mcub, Sec24b, Lef1,
Hadh, Npnt, Gm42874, Gm42567, ENSMUSG00000105595, ENSMUSG00000104530, ENSMUSG00000097031, Tacr3, Cenpe, Slc39a8, ENSMUSG00000104710, Gm18330, Gm9408, Ppp3ca, H2az1, ENSMUSG00000105676, Tspan5, Gm43162, Gbp2, Gm15540, Gm24457, 4930519L02Rik, Gm43445, Selenof, Hs2st1,
Sh3glb1, Odf2l, Znhit6, Ccn1, ENSMUSG00000097183, Dnai3, Spata1, Gng5, ENSMUSG00000106515, Ptgfr, Gm43618, ENSMUSG00000105698, Gm43857, Gm16232, Gm43400, Cryz, Tyw3, Srsf11, Lrrc40, Gm43362, Lrrc7, Wls, ENSMUSG00000099186, Gm24125, Plag1,
Chchd7, Bpnt2, ENSMUSG00000086052, Asph, ENSMUSG00000092724, ENSMUSG00000085558, Cfap418, ENSMUSG00000106355, Ndufaf6, Trp53inp1, Fsbp, Pdp1, 1700123M08Rik, Tmem67, Rbm12b1, Tmem64, Osgin2, Ripk2, Parail, Wwp1, Ttpa, Ggh, Fbxl4, Pou3f2, Ndufaf4,
ENSMUSG00000046219, Gm11906, Manea, Epha7, Gm11915, Ankrd6, Gm11943, Pm20d2, Srsf12, Cnr1, Akirin2, C9orf72, ENSMUSG00000084828, Tmem215, Gm12391, ENSMUSG00000081309, Ube2r2, Gm26049, Galt, Spata31f3, Phf24, Dnajb5, Vcp, Rusc2, Tesk1,
ENSMUSG00000087142, Ccin, Pax5, Zbtb5, 1700055D18Rik, Fbxo10, Shb, ENSMUSG00000083685, Aldh1b1, Tdrd7, Tmod1, Foxe1, ENSMUSG00000087383, Anp32b, Trim14, Gm16731, Tgfbr1, Alg2, Tmeff1, Gm25485, Gm12475, Smc2, Smc2os, Fsd1l, Gm12512,
ENSMUSG00000084404, Elp1, Abitram, Ctnnal1, Gm26138, Ptgr1, Ugcg, Gm12596, Susd1, Hsdl2, ENSMUSG00000096713, Wdr31, Bspry, Pole3, 4933430I17Rik, ENSMUSG00000086139, Tmem268, Tex48, Megf9, Gm11268, Ccdc171, Sh3gl2, Dennd4c, Acer2, Gm13273,
ENSMUSG00000054351, Gm12656, ENSMUSG00000063314, Plaa, Ift74, Jun, Gm28096, Cyp2j15-ps, Atg4c, ENSMUSG00000087332, Ror1, Cachd1, Jak1, Gm57839, E130102H24Rik, Gm12795, Ak4, Dnajc6, Prkaa2, Dhcr24, Ttc4, Acot11, Cyb5rl, Mrpl37, Cdcp2,
Lrrc42, Ift25, Yipf1, 4933424M12Rik, Lrp8, Lrp8os3, 4930407G08Rik, Podn, Scp2, Echdc2, ENSMUSG00000081734, Shisal2a, Tut4, Btf3l4, Txndc12, Eps15, Cdkn2c, Elavl4, Trabd2b, Gm12830, Faah, ENSMUSG00000078238, ENSMUSG00000028700, ENSMUSG00000028698, ENSMUSG00000082592,
Tmem69, Gpbp1l1, Ccdc17, Akr1a1, Urod, Hectd3, Eif2b3, ENSMUSG00000070834, ENSMUSG00000095676, Eri3, Ipo13, St3gal3, Gm12863, Slc2a1, Zfp691, Svbp, Gm12898, Ybx1, Gm37817, Ccdc30, Ppcs, Zmynd12, Foxo6, Scmh1, Rims3,
Exo5, Gm12890, Ppt1, Mfsd2a, ENSMUSG00000086443, Trit1, Bmp8b, Nt5c1a, Bmp8a, ENSMUSG00000087307, Ndufs5, ENSMUSG00000054304, 1700125G02Rik, Rspo1, Gm32371, Zc3h12a, Thrap3, Ago1, Gm12935, Clspn, Gm12939, Sfpq, Dlgap3, ENSMUSG00000087510, CK137956,
Zfp362, Rnf19b, 1700086P04Rik, Gm15906, Yars1, S100pbp, ENSMUSG00000087575, Sync, Zbtb8a, Gm24621, Marcksl1, Ccdc28b, Kpna6, Tmem39b, E330017L17Rik, 1700003M07Rik, Tinagl1, Laptm5, Matn1, Gm25261, Tmem200b, Gm12992, Gm50475, ENSMUSG00000070717, ENSMUSG00000083368,
Rab42, Snora16a, ENSMUSG00000105911, Rcc1, ENSMUSG00000096350, Sesn2, Gm12981, ENSMUSG00000087911, Fgr, Gpr3, Sytl1, Tent5b, Kdf1, ENSMUSG00000093031, Arid1a, Hmgn2, Cd52, Sh3bgrl3, ENSMUSG00000098693, Catsper4, Extl1, Aunip, Tmem50a, Srrm1, Ncmap,
Mir700, Nipal3, Srsf10, Cnr2, Hmgcl, Pithd1, Id3, Zfp46, Gm13013, C1qa, Wnt4, Cela3b, Mir7019, Cda, Pla2g5, Otud3, Tmco4, Htr6, ENSMUSG00000110296, ENSMUSG00000083404, Aldh4a1, Mir7020, Arhgef10l, Rcc2, Padi4,
Gm13032, Gm13031, Szrd1, ENSMUSG00000085395, ENSMUSG00000093180, Gm13076, Srarp, ENSMUSG00000048406, Plekhm2, ENSMUSG00000085922, Fhad1os1, Fhad1, Kazn, Mir7021, Eef2-ps2, ENSMUSG00000081792, Gm13045, ENSMUSG00000028590, Gm13226, Gm13142, Plod1, ENSMUSG00000078494, Fbxo44, Fbxo2, Gm23303,
Dffa, Cenps, Pgd, Ctnnbip1, Gm24381, Clstn1, Mir7023, Tmem201, Gm53001, Ca6, Errfi1, 1700045H11Rik, Gm13090, Klhl21, Gm9768, Tas1r1, Hes2, ENSMUSG00000081544, Acot7, Gm13096, Rnf207, Rpl22, Nphp4, Arhgef16, Prdm16,
Ttc34, Mmel1, Gm20421, Plch2, Prkcz, Cfap74, 5830444B04Rik, Gnb1, Mmp23, Atad3a, Atad3aos, Dvl1, C1qtnf12, AW011738, Perm1, Plekhn1, 1700109H08Rik, ENSMUSG00000093279, Fzd1, Adam22, Dbf4, Slc25a40, Abcb1b, Gm5106, Abcb4,
Gm24666, Gm15733, Sema3d, Gm52805, Rpl31-ps5, Rsbn1l, Fgl2, Orc5, 6030443J06Rik, ENSMUSG00000106269, Gm43054, Tomm7, Snhg26, ENSMUSG00000095205, ENSMUSG00000086769, Slc4a2, Agap3, ENSMUSG00000104190, Abcf2, ENSMUSG00000067719, Chpf2, Nub1, Galnt11, ENSMUSG00000054116, Mnx1,
Hadha, Hadhb, Mir1960, Khk, Cad, Slc30a3, Dnajc5g, Ucn, ENSMUSG00000107265, Gpn1, ENSMUSG00000107142, Slc4a1ap, Supt7l, Gm43809, Gm10463, Plb1, Ppp1cb, Gm43312, Gm2420, Gm43692, Gm24003, Ywhah, Maea, Nkx1-1, Nsd2,
Nat8l, Poln, Haus3, Mxd4, Fam193a, Gm42559, Htt, Rgs12, Dok7, Sorcs2, Tbc1d14, Gm24878, Gm26647, Cytl1, Stx18, Drd5, Hs3st1, ENSMUSG00000107193, Cpeb2, Gm43020, Fbxl5, Gm43182, Gm42555, Gm16014, Gm43184,
Gm43183, Gm42983, Lap3, Gm42536, ENSMUSG00000029089, Gm43176, Gm43178, Ccdc149, Slc34a2, ENSMUSG00000090642, Gm10441, Gm24235, ENSMUSG00000097640, ENSMUSG00000106205, Fam114a1, Mir574, Lias, Rpl9, Smim14, Gm43552, ENSMUSG00000107195, ENSMUSG00000107362, Gm42645, Rhoh, Chrna9,
Gm43323, Rbm47, Gm26725, Gm43772, ENSMUSG00000093129, Gnpda2, Gabra2, Gm42569, Slain2, ENSMUSG00000052154, Zar1-ps, Gm42668, Fryl, Dcun1d4, Rasl11b, Scfd2, Gm42576, Pdgfra, Gm42802, ENSMUSG00000088210, Kdr, Gm43658, ENSMUSG00000103529, Hopx, ENSMUSG00000087541,
ENSMUSG00000106783, Mir5098, Gm6366, Cox18, Rassf6, Pf4, Cxcl3, Gm19619, Gm43688, Ppef2, Fam47e, Stbd1, Septin11, Gm43173, Ccng2, Cnot6l, Gm43147, Bmp2k, Gm9484, Paqr3, ENSMUSG00000089062, ENSMUSG00000098396, 5430416N02Rik, ENSMUSG00000098711, ENSMUSG00000098793,
Gm42690, ENSMUSG00000088742, Gm19620, Gm15777, Coq2, Hpse, ENSMUSG00000105097, Arhgap24, Gm42619, Aff1, Mir5619, Thoc2l, Gm43855, Gbp11, Gm10359, Zfp326, ENSMUSG00000088602, Tgfbr3, Btbd8, 1700028K03Rik, Glmn, Rpap2, Gm26692, ENSMUSG00000105421, Gfi1,
ENSMUSG00000090030, Gm43592, Rpl5, Mtf2, ENSMUSG00000104904, ENSMUSG00000060730, Tmem175, Gak, Dgkq, ENSMUSG00000106028, Crlf2, A430073D23Rik, Zfp932, ENSMUSG00000097863, Plcxd1, Chfr, Pxmp2, Lrcol1, Galnt9, Ddx51, Noc4l, Pitpnb, ENSMUSG00000099219, Gm27680, Gm26953,
ENSMUSG00000098395, ENSMUSG00000099235, Ccdc121rt3, ENSMUSG00000104576, Gm42161, Sgsm1, Ficd, ENSMUSG00000065320, Gm42797, Svop, 4930515G01Rik, ENSMUSG00000107256, Sppl3, ENSMUSG00000107054, Rpl37rt, Acads, Coq5, Triap1, Gatc, Pla2g1b, Sirt4, Rab35, 1110006O24Rik, Mir7030, Srrm4,
Rfc5, ENSMUSG00000086075, Ksr2, Gm42550, Fbxo21, ENSMUSG00000088085, Tesc, Gm42545, ENSMUSG00000095477, Med13l, ENSMUSG00000086847, Gm5563, ENSMUSG00000064617, Plbd2, Slc8b1, Oas1f, Rph3a, Naa25, Tmem116, Erp29, Aldh2, Gm42879, Gm16552, Pheta1, ENSMUSG00000104719,
Cux2, Hvcn1, Tctn1, Gm15842, Gm22965, Kdm2b, Gm43411, A930024E05Rik, Rhof, Cfap251, ENSMUSG00000087336, Bcl7a, Mlxip, Gm15747, Hcar1, Hip1r, Gm43661, Pitpnm2, Gm43339, Mphosph9, Mtrfr, ENSMUSG00000082402, Snrnp35, Tmed2, Zfp664,
Ncor2, Scarb1, Stx2, Ran, Zfp11, Gm42790, Chchd2l2, Vkorc1l1, Tpst1, Ndufa12-ps, Tmem248, Gm6598, Sbds, Galnt17, Auts2, Castor2, Gm15627, Ncf1, Gm43480, ENSMUSG00000072576, Gm42885, Mir7228, Lat2, Limk1, Tmem270,
ENSMUSG00000080473, Trim50, Pom121, Hip1, Srrm3, Hspb1, Dtx2, Upk3bl, Orai2, Sh2b2, ENSMUSG00000092402, Gm43649, Plod3, Znhit1, Ap1s1, Serpine1, ENSMUSG00000106190, Gm42456, ENSMUSG00000106058, Slc12a9, Pop7, 9130604C24Rik, Tfr2, ENSMUSG00000081228, Gm15498,
Sp110-ps2, Nyap1, Pilrb1, Pilrb2, Azgp1, ENSMUSG00000084469, Lamtor4, Gpc2, Stag3, Gm43720, Zfp157, Gm42815, Prkar1b, Sun1, Get4, Adap1, ENSMUSG00000087248, Gm42805, ENSMUSG00000105633, ENSMUSG00000105845, Grifin, Ttyh3, Amz1, Radil, Tnrc18,
ENSMUSG00000105714, ENSMUSG00000090981, Zfp12, Gm43398, Ankrd61, Aimp2, ENSMUSG00000079109, Gm6272, Tmem130, Smurf1, 4930573C15Rik, Flt1, Slc7a1, ENSMUSG00000107098, ENSMUSG00000106733, ENSMUSG00000084513, Katnal1, ENSMUSG00000108207, Gm15408, Hmgb1, Gm24105, ENSMUSG00000105790, ENSMUSG00000064704, Gm43150, Gm52977,
Gm43598, Gm43198, Vps50, Casd1, Sgce, Peg10, Pon2, C1galt1, Tmem106b, Samtor, Smim30, 1110019D14Rik, Met, ENSMUSG00000099244, Gm26738, Tspan12, Gm30270, Fezf1, Gm22267, Tmem229a, Gpr37, Gm42549, Arf5, Irf5, Tspan33,
Gm13717, Gm24536, Gm13725, Smkr-ps, ENSMUSG00000095989, ENSMUSG00000065662, Klhdc10, Tmem209, Ssmem1, Gm37728, Gm43154, Gm13848, Chchd3, Slc35b4, Akr1b1, Akr1b10, Agbl3, Wdr91, Gm23435, Creb3l2, Trim24, Fmc1, Luc7l2, Hipk2, Tbxas1,
Gm23010, Mkrn1, Gm10244, Ndufb2, Gm16272, Tmem178b, Gm26833, Agk, Gm38294, 5830405F06Rik, Trbv12-1, Trbv12-2, Trbv12-3, Trbv19, Trbv20, Trbv30, Casp2, Fam131b, Zyx, Gm44284, Epha1, Tcaf2, Or2f1b, Tpk1, Zfp786,
Zfp777, Zfp746, Zfp467, Sspo, Zfp862-ps, Lrrc61, AI854703, Gimap4, Gimap1, Gm28053, Igf2bp3, Fam221a, Cycs, 5430402O13Rik, C530044C16Rik, Hnrnpa2b1, Cbx3, Snx10, Hoxa1, Hotairm1, ENSMUSG00000098537, Hoxa5, Hoxa6, Hoxa10, Hibadh,
Creb5, Gm24230, Mindy4, Adcyap1r1, Pde1c, Gm22493, Ppm1k, Herc6, Lancl2, Gm25726, Fam13a, Gm43892, Qrfprl, Ndnf, ENSMUSG00000088832, Gng12, Gadd45a, E230016M11Rik, Igkv2-137, Igkv10-95, Igkv13-57-1, Igkv8-18, Thnsl2, Rnf103, ENSMUSG00000108496,
Mrpl35, Immt, Gm44771, Gm17825, Polr1a, Gm26628, Atoh8, Gm45051, Vamp5, Ggcx, Kcmf1, Gm44475, Ctnna2, ENSMUSG00000109556, Gm32591, M1ap, Gm37092, Dctn1, Mob1a, B230319C09Rik, Tex261, Paip2b, Gm5312, Zfp638, ENSMUSG00000072950,
Sfxn5, Rab11fip5, Smyd5, ENSMUSG00000040078, Figla, Add2, Gm18862, Gm28720, Pcbp1, Gm44093, Gm44417, Antxr1, Gm44414, Efcc1, Gm44210, Gp9, ENSMUSG00000108120, ENSMUSG00000108042, Cnbp, ENSMUSG00000107798, Hmces, Gm26636, Rpn1, Gata2, Eefsec,
ENSMUSG00000107561, Zxdc, ENSMUSG00000108181, Cfap100, Gm44123, Gm44105, ENSMUSG00000097693, 1810044D09Rik, Xpc, Lsm3, Slc6a6, Gm45828, Nr2c2, ENSMUSG00000097462, Gm44315, Suclg2, Tafa4, Eogt, Gm44065, Tmf1, Frmd4b, Foxp1, ENSMUSG00000088699, Gm20696, Eif4e3,
Prok2, Rybp, 1700049E22Rik, Ppp4r2, Chl1, Crbn, ENSMUSG00000107751, ENSMUSG00000100219, Gm23244, Brpf1, Gm43928, Creld1, Gm43912, Gm26982, Atp2b2, Vgll4, Gm17482, Mkrn2, Raf1, ENSMUSG00000107994, ENSMUSG00000108204, Cand2, Gm44103, Zfp637, Zfp248,
Ankrd26, Dcp1b, Fbxl14, Rad52, ENSMUSG00000097831, Mir706, B4galnt3, Tmem121b, Cecr2, Pex26, Usp18, 1700063H04Rik, Gm10224, ENSMUSG00000107066, Foxj2, Gm26826, Clec4a2, Gm22916, 1700027F06Rik, C1s2, Lrrc23, Cdca3, Usp5, Ptms, ENSMUSG00000055818,
Lpar5, Tapbpl, Tnfrsf1a, Kcna6, Rad51ap1, Ferry3, Tigar, Gm43126, 9330179D12Rik, Ccnd2, Gm43635, Cracr2a, Tead4, Tulp3, Gm26770, Gm44371, Pzp2, ENSMUSG00000030363, Clec2h, Clec12a, Clec7a, Gabarapl1, ENSMUSG00000097675, Klra5, Magohb,
Gm44958, Ybx3, Gm44247, 4933406J09Rik, Gm44448, Mansc1, Borcs5, Crebl2, Apold1, Fam234b, ENSMUSG00000086614, Gm44401, Rerg, Eps8, ENSMUSG00000108147, Plekha5, Gm11077, St8sia1, Gm44312, Gm23272, Sox5os4, Gm22792, Gm15687, Bcat1, Kras,
Gm15706, ENSMUSG00000087852, Gm25373, Gm43909, Itpr2, Tm7sf3, Gm44270, Gm44085, ENSMUSG00000063171, Gm43913, Dennd5b, Resf1, Prkcg, ENSMUSG00000107620, ENSMUSG00000095674, Gm44920, Oscar, Leng1, Gm15929, Tmc4, Lilra6, Ttyh1, 9430041J12Rik, ENSMUSG00000083309, Gm15931,
Tnnt1, Dnaaf3, Syt5, Isoc2a, Zfp628, Nat14, Zfp524, Fiz1, Gm44973, Zfp667, Zfp78, Or6z6, Zim1, ENSMUSG00000110243, Zik1, Zfp329, Zscan22, 1810019N24Rik, Zfp324, Trim28, Ube2m, Lig1, Zswim9, Zfp541, Napa,
Kptn, Slc8a2, C5ar1, Bbc3, ENSMUSG00000065893, Arhgap35, Gm29443, Gm44589, Prkd2, Dact3, 9330104G04Rik, Pnma8c, Mill2, Ccdc61, ENSMUSG00000074355, Rsph6a, Dmwd, Six5, Gipr, Rtn2, Fosb, Polr1g, Ppp1r13l, Mark4, Zfp296,
Bcl3, Pvr, ENSMUSG00000090075, Zfp114, Zfp93, ENSMUSG00000118444, ENSMUSG00000118477, ENSMUSG00000088354, Cadm4, Zfp428, Lypd11, 4732471J01Rik, Gm45226, ENSMUSG00000076445, ENSMUSG00000090467, Gm15570, Ltbp4, Sertad3, Hipk4, Akt2, Ttc9b, Eid2, 1700028B04Rik, Samd4b, Rinl,
Ech1, Ryr1, Rasgrp4, 2200002D01Rik, Dpf1, Sipa1l3, ENSMUSG00000046958, Gm17199, Zfp260, 1700020L13Rik, Wdr62, Prodh2, Proser3, Mir9769, Kmt2b, Mir3569, Etv2, Rbm42, 2200002J24Rik, Ffar2, Fxyd7, ENSMUSG00000104113, Gm28614, Gm28615, Pdcd2l,
Gpi1, ENSMUSG00000078380, ENSMUSG00000108737, Gm25922, Cebpg, Tdrd12, Nudt19, ENSMUSG00000097509, Zfp507, E130304I02Rik, ENSMUSG00000108711, Plekhf1, Pop4, Gm28453, Zfp939, ENSMUSG00000046372, Gm44573, Vstm2b, A230077H06Rik, Nkg7, Ctu1, ENSMUSG00000108783, ENSMUSG00000062073, Clec11a, Gm44780,
Emc10, Garin5a, Gm44646, Pold1, Napsa, Ptov1, Cpt1c, Gm15545, Snord32a, ENSMUSG00000065628, Snord35a, Snord34, Mir5121, Mir7055, Tead2, Gm23585, Kcna7, Ntf5, Tulp2, Gm45478, Fut1, Sack1e, Lmtk3, Tmem143, Syngr4,
Emp3, Gm45442, ENSMUSG00000109673, Gm45674, Abcc6, Nomo1, Kcnj11, ENSMUSG00000110060, Saal1, Gm45628, Gm45737, Ptpn5, Mrgpra6, Mrgpra9, E2f8, Gm2788, Nav2, Gm17907, Nipa2, ENSMUSG00000087178, ENSMUSG00000077356, Ube3a, ENSMUSG00000087989, Gm45052, Gm45054,
Gm44721, 1810008I18Rik, Pcsk6, Gm20684, Gm45080, Asb7, Lins1, Mef2a, 4833412C05Rik, Gm38584, Nr2f2, Chd2, Gm44738, Gm44737, Gm26176, ENSMUSG00000069196, Akap13, ENSMUSG00000076961, AU020206, ENSMUSG00000052629, ENSMUSG00000059146, Aen, Isg20, LOC118567517, Hddc3,
Man2a2, Furin, Crtc3, Nmb, Zfp592, Gm44899, Ndufs6b, Pde8a, Gm10160, Gm45867, Sh3gl3, Gm45089, Gm44919, Gm44917, Gm22934, ENSMUSG00000108861, Stard5, Gm16638, Gm45838, Il16, Gm45175, Zfand6, 2610206C17Rik, Fzd4, Gm44861,
Ccdc83, ENSMUSG00000109574, Rab30, ENSMUSG00000074024, Ddias, Prcp, Usp35, Kctd21, Ndufc2, Gm24412, Rsf1, Aamdc, Aqp11, Capn5, Gm44980, Thap12, ENSMUSG00000086477, Uvrag, Gm45185, Gm26705, Gdpd5, Arrb1, ENSMUSG00000097974, Gm25409, ENSMUSG00000053360,
Xrra1, Spcs2, Lipt2, Gm34821, P4ha3, Arhgef17, P2ry6, Gm45548, Clpb, Gm45380, Inppl1, Tomt, Gm8523, Gm45312, Il18bp, Nup98, Or55b3, Or55b10, Or52b4i, Gm24210, Gm8667, Trim34a, Trim30c, Smpd1, Apbb1,
Trim3, Rrp8, Ilk, Mrpl17, Or2d3b, Ppfibp2, Cyb5r2, Or10a3b, Stk33, 1700095J03Rik, Gm44864, Akip1, BC051019, Dennd5a, Wee1, Swap70, B430319F04Rik, Rnf141, Eif4g2, Zbed5-ps, Dkk3, Mical2, Rassf10, Spon1, Rras2,
Insc, ENSMUSG00000077644, A730082K24Rik, Plekha7, Xylt1, Smg1, 4930583K01Rik, Gm45155, Coq7, Gm26967, Ldaf1, ENSMUSG00000109445, Uqcrc2, Gm45112, Pdzd9, ENSMUSG00000108935, Slc68a2, Cdr2, Gm27991, ENSMUSG00000109036, Igsf6, ENSMUSG00000108697, ENSMUSG00000053081, Usp31, Scnn1g,
Ndufab1, Plk1, ENSMUSG00000086942, Rbbp6, ENSMUSG00000108452, ENSMUSG00000108551, Gm6905, Gm25759, Gm44876, Katnip, Gtf3c1, Gm17136, Nupr1, ENSMUSG00000082922, Coro1a, Fimp1, Tmem219, Kctd13, Gm44735, Sez6l2, Asphd1, Gm18561, Mylpf, Tbc1d10b, Zfp771,
Dctpp1, Fbrs, ENSMUSG00000099579, Gm39090, Bcl7c, Mir762, Fbxl19, Hsd3b7, Vkorc1, ENSMUSG00000108479, Bckdk, Prss36, Armc5, Zfp696, Ate1, Gm4275, Tacc2, Plekha1, ENSMUSG00000086108, Fam24b, Pstk, Hmx3, Hmx2, Gpr26, Chst15,
ENSMUSG00000109137, ENSMUSG00000108858, Nkx1-2, ENSMUSG00000097595, Fank1, Glrx3, Ppp2r2d, Mapk1ip1, Gm18258, Stk32c, Pwwp2b, Inpp5a, Nkx6-2, Mir7062, Mtg1, Ifitm1, Sigirr, Hras, Lrrc56, Irf7, Sct, Tmem80, Deaf1, Pnpla2, Cd151,
Gm10575, Ctsd, Prr33, Ascl2, Tspan32, Cd81, R74862, Kcnq1, Tnfrsf23, Nadsyn1, Ppfia1, Gm44929, Fgf3, Fgf15, Insr, Arhgef18, Saxo5, Mcoln1, Mcemp1, Fcor, Gm39121, Ctxn1, Abhd13, Irs2, ENSMUSG00000108847,
Cars2, Spaca7b, ENSMUSG00000031510, ENSMUSG00000081951, Grtp1, ENSMUSG00000099338, Adprhl1, Gm25014, Gm45410, Rasa3, Upf3a, Fbxo25, Agpat5, Xkr5, Nek3, Ckap2, Vps36, Thsd1, Golga7, Gm26208, Adam32, Adam9, Tm2d2, Plekha2, ENSMUSG00000110148,
Letm2, ENSMUSG00000043794, Gm45343, 2310008N11Rik, Gm45371, Gm19164, Eif4ebp1, Ubxn8, Gm39157, Saraf, B930018H19Rik, Gm35021, Cldn23, Lonrf1, Slc7a2, Mtus1, Asah1, Fat1, ENSMUSG00000110409, Mtnr1a, Lrp2bp, Ankrd37, Acsl1, Casp3, Primpol,
Ing2, ENSMUSG00000074357, Wwc2, Tenm3, ENSMUSG00000100706, Gm45554, Spcs3, ENSMUSG00000110000, Gm34099, Hmgb2, Aadat, Gm45483, Cpe, Gm15356, Gm16330, Gm25275, ENSMUSG00000087266, Csgalnact1, Gm25661, Gm20422, Yjefn3, ENSMUSG00000110545, Nr2c2ap, Tmem161a, Armc6,
Sugp2, Cope, Ddx49, Rex1bd, Uba52, Ell, Isyna1, Gm3336, Ifi30, ENSMUSG00000110575, Mast3, Kcnn1, ENSMUSG00000020887, Slc5a5, Ocel1, Nr2f6, Ankle1, Mrpl34, Bst2, Tmem221, Mir6769b, ENSMUSG00000110438, Fcho1, Zfp882, Cyp4f18,
Gm45734, Or2z9, Nwd1, F2rl3, Tom1, Gm45822, Hmox1, Nr3c2, Arhgap10, ENSMUSG00000097882, ENSMUSG00000087750, Gm45286, Pou4f2, Lsm6, Gm30329, Mmaa, ENSMUSG00000097174, Hhip, Gypa, Gm5354, Inpp4b, Rnf150, Ucp1, Or10k2, Gm18001,
Gipc1, Pkn1, Adgrl1, Samd1, Mri1, Gm23626, Gm50464, Nfix, Mast1, Rtbdn, ENSMUSG00000118643, Junb, Trir, Dnaja2, ENSMUSG00000098439, Zfp423, Gm2716, Heatr3, ENSMUSG00000055968, Mir7071, Tent4b, Gm45497, Tox3, ENSMUSG00000105321, Gm45363,
Rpgrip1l, Fto, Irx3, ENSMUSG00000046413, Crnde, Irx6, Lpcat2, ENSMUSG00000109669, Ces1d, Gm45764, Amfr, Mt2, Nup93, Rpl10-ps5, Mir7072, Nlrc5, ENSMUSG00000070111, Adgrg1, Cfap20, Gm45854, Cfap263, Gm45702, Ndrg4, Cnot1, Slc38a7,
Gm45258, Bean1, Gm10631, Cklf, Cmtm4, Pdp2, Rrad, Gm33023, Gm24629, B3gnt9, Tradd, Fbxl8, Fhod1, Kctd19, Lrrc36, Zdhhc1, Gm38384, Agrp, Gm5914, ENSMUSG00000080021, Enkd1, 4933405L10Rik, Nutf2, ENSMUSG00000110586, Nrn1l,
Pskh1, Dpep3, Smpd3, Zfp90, Cdh3, ENSMUSG00000102271, Nob1, Zfp821, Atxn1l, Phlpp2, Gm17344, Cmtr2, St3gal2, Clec18a, ENSMUSG00000084808, Mlkl, Znrf1, Ldhd, Tmem231, Gm22827, Cmc2, Cenpn, Gcsh, ENSMUSG00000085688, Pkd1l2,
Gan, Plcg2, Osgin1, Necab2, Mbtps1, Atp2c2, Meak7, Cotl1, Klhl36, Zdhhc7, A130014A01Rik, Gins2, ENSMUSG00000097773, Cox4i1, Emc8, Gm27021, ENSMUSG00000104484, Irf8, Fbxo31, ENSMUSG00000110631, Mir7237, Zfp469, Gm20681, Il17c, Trappc2l,
Galns, Gm10612, Spata2l, ENSMUSG00000097637, Spire2, Mc1r, Drc4, Rhou, Rab4a, Nup133, Pgbd5, Pcnx2, Kcnk1, Nrp1, Mir1903, Alkbh8, Msantd4, Tmem123, Maml2, ENSMUSG00000093092, Sesn3, Vstm5, Bkgd, Taf1d, Gm48142,
Fat3, Olfm2, Gm53025, Eif3g, Icam4, Fdx2, Gm49373, Kri1, Cdkn2d, Slc44a2, Dnm2, Smarca4, Ldlr, ENSMUSG00000097155, Angptl8, Dock6, Ccdc159, Tmem205, Acp5, ENSMUSG00000109765, Gm48627, Gm18225, Zfp810, Gm17545, Rp9,
Gm48330, Gm1110, Jam3, Opcml, Snx19, ENSMUSG00000111109, Adamts15, Adamts8, ENSMUSG00000097701, Aplp2, 4930517E14Rik, Nfrkb, Barx2, Fli1, Ets1, ENSMUSG00000110774, Rpusd4, Sir2l1, ENSMUSG00000066771, Pate1, Gm27219, Fez1, Hepacam, ENSMUSG00000087047, ENSMUSG00000097205,
ENSMUSG00000111504, ENSMUSG00000110992, Clmp, Gm16096, ENSMUSG00000064791, Ubash3b, Mir100hg, ENSMUSG00000111462, Gm36435, ENSMUSG00000093745, Grik4, Arhgef12, Mfrp, C1qtnf5, Gm20444, H2ax, ENSMUSG00000105072, Gm48853, Cenatac, Gm47186, Upk2, Gm22540, Gm47204, Bcl9l, ENSMUSG00000111264,
Gm48562, Tmem25, Gm48702, Sidt2, Sik3, ENSMUSG00000094895, Cadm1, Nxpe1-ps, Nnmt, Zbtb16, Ncam1, Dlat, Dixdc1, Alg9, Ppp2r1b, Sik2, Hoatz, Arhgap20, Poglut3, 4930550C14Rik, Acat1, Cul5, Gm16124, Gldn, Dmxl2,
Sh2d7, ENSMUSG00000087801, Cib2, Dnaja4, Crabp1, Ube2q2, Etfa, Isl2, Gm17226, Gm37842, ENSMUSG00000111629, Sin3a, Man2c1, Man2c1os, Ppcdc, Fam219b, ENSMUSG00000097445, Scamp2, Cyp1a1, ENSMUSG00000097604, Cyp11a1, Ccdc33, Pml, Tbc1d21, 1700072B07Rik,
Cd276, Gm47271, Neo1, Hexa, Celf6, Gm17853, Tle3, ENSMUSG00000074256, ENSMUSG00000111193, Coro2b, Gm7653, Gm47274, Pias1, ENSMUSG00000094201, Smad3, Rpl4, Zwilch, Tipin, Dis3l, Rab11a, Dennd4a, Hacd3, Igdcc4, Kbtbd13, Mtfmt,
Plekho2, Zfp609, Snx22, Usp3, Ca12, Lactb, ENSMUSG00000089450, Gm47047, Anxa2, B230323A14Rik, Rnf111, ENSMUSG00000096160, ENSMUSG00000111631, Aldh1a2, Myzap, Cgnl1, Gm17828, Gm37983, Gm37150, ENSMUSG00000097211, Rfx7, 4930509E16Rik, Gm37105, Gm23057, Prtg,
Gm37710, Myo5a, Gnb5, Gm48677, ENSMUSG00000109032, Tmod3, Lysmd2, Klhl31, Gclc, Elovl5, Fbxo9, C920006O11Rik, Gsta4, Cgas, Eef1a1, ENSMUSG00000091147, Senp6, Htr1b, D430036J16Rik, Gm23748, Irak1bp1, Gm37307, Gm2109, Ibtk, ENSMUSG00000103715,
Gm18766, Me1, A330041J22Rik, Mrap2, Gm37374, Syncrip, Gm10634, Mthfsl, Bcl2a1d, Gm37560, Gm26082, Gm23707, Mthfs, Ctsh, Zic1, Plscr2, Plod2, B430319G15Rik, Xrn1, ENSMUSG00000097777, Gk5, Tfdp2, ENSMUSG00000100522, Rasa2, ENSMUSG00000084911,
Clstn2, Rbp2, Prr23a3, Faim, Esyt3, Armc8, Gm23594, ENSMUSG00000111258, Slc35g2, Ephb1, Rab6b, Trf, Gm38032, Nphp3, Gm33054, Gm25904, Gm7436, ENSMUSG00000086296, Wdr82, Twf2, Abhd14a, Pcbp4, Gm28959, Gpr62, ENSMUSG00000118396,
Tex264, Dcaf1, Manf, Dock3, ENSMUSG00000092963, ENSMUSG00000102300, ENSMUSG00000102324, Sema3f, Gm23856, Inka1, ENSMUSG00000088955, Rnf123, 4930447F24Rik, Gm37568, Cimip7, Qars1, Gm37678, Ndufaf3, ENSMUSG00000103103, P4htm, Nckipsd, Slc26a6, Plxnb1, Camp, Scap,
Prss50, Ccrl2, 4930545L08Rik, AU023762, Ubp1, Fbxl2, Bcl2a1c, 4930520O04Rik, Crtap, Trim71, Gpd1l, Osbpl10, Rps27rt, ENSMUSG00000080848, Rbms3, ENSMUSG00000097240, Eomes, Gm45897, Acaa1b, ENSMUSG00000088713, Myd88, Xylb, Exog, 4930516B21Rik, Scn11a,
Gm47050, Rpl14, ENSMUSG00000111720, ENSMUSG00000110751, Ss18l2, Nktr, Cyp8b1, Ano10, Gm47128, Gm35501, Tcaim, Zdhhc3, Gm23323, Cdcp1, Tmem158, Limd1, 2010315B03Rik, Usp27x, Gm14379, Ccdc22, Gm36995, Praf2, Pim2, Psmb7-ps2, Wdr13,
Ebp, B630019K06Rik, Xk, Tspan7, Gm14493, AA414768, 5730405O15Rik, ENSMUSG00000093217, Fundc1, Kdm6a, Ndufb11, Rbm10, Cdk16, Timp1, Syn1, Zfp182, Gm53006, Gm14568, Akap17b, Gm23613, Upf3b, Rhox11, Gm37564, Dcaf12l1, Ocrl,
Bcorl1, Elf4, Aifm1, ENSMUSG00000098271, Enox2, Mir19b-2, Mir92-2, Mir363, Mir20b, Gm7851, Hprt1, Rbmx, Fgf13, Atp11c, Hapstr2, Aff2, Gm14705, Tmem185a, Mamld1, ENSMUSG00000077309, Mtmr1, Zfp185, Mir2137, Haus7, Atp2b3,
Renbp, Flna, Fam3a, Gm25520, ENSMUSG00000080254, Gm15378, ENSMUSG00000082244, Rab39b, Gm25421, Tbl1x, Prkx, Fam90a1b, Apoo, Gm371, Gm14807, Msn, Hsf3, Efnb1, Gm6184, Ogt, Cxcr3, ENSMUSG00000082284, Pin4, Ercc6l, Rps4x,
Cited1, Phka1, Gm9050, ENSMUSG00000098743, Gm22430, Gm23656, Magt1, Cysltr1, Hmgn5, Sh3bgrl, Diaph2, Tspan6, Cenpi, Timm8a1, Gm15154, Btk, Gla, Hnrnph2, 3632454L22Rik, Bhlhb9, Bex2, BC065397, Tmsb15l, Tmsb15b1, Pwwp3b,
Rnf128, Tmem164, Rtl9, Amot, Maged2, Wnk3, ENSMUSG00000082423, Phf8, Huwe1, Ribc1, Smc1a, Acot9, Gm15172, Pdha1, Phka2, Cdkl5, Rai2, Reps2, Gm16459, Gm23901, Zrsr2, Bmx, Piga, Fancb, Mospd2,
Tmsb4x, Prps2, Arhgap6, Mid1, G530011O06Rik
